Organism: Homo sapiens
Source: miEAA, miRTarBase mature

microRNAs (1):
hsa-miR-335-5p

microRNA set: KLK3
